# solifenacin

Organism: Homo sapiens
Source: DrugCentral

Targets (5):
- CHRM1 (cholinergic receptor muscarinic 1): pIC50 7.2; gpcr
- CHRM2 (cholinergic receptor muscarinic 2): antagonist; mechanism of action; pIC50 6.24; gpcr
- CHRM3 (cholinergic receptor muscarinic 3): antagonist; mechanism of action; pIC50 6.88; gpcr
- CHRM4 (cholinergic receptor muscarinic 4): antagonist; pKi 6.8; gpcr
- CHRM5 (cholinergic receptor muscarinic 5): antagonist; pKi 7.2; gpcr
